# cellular response to amyloid-beta

Organism: Bos taurus
Source: Gene Ontology annotations
Aspect: biological process
Evidence codes: IEA electronic annotation

Any process that results in a change in state or activity of a cell (in terms of movement, secretion, enzyme production, gene expression, etc.) as a result of a amyloid-beta stimulus.

Genes annotated directly: involved in, IEA (15):
IGF1, TREM2, FYN, LGMN, AGER, GJA1, ITGA4, EPHA4, NGFR, SYK, TLR6, ADRB2, GRM5, CACNA2D1, CACNA1A

Identifier: GO:1904646
Synonyms: cellular response to beta-amyloid
Parent terms: is a cellular response to nitrogen compound; is a cellular response to oxygen-containing compound; is a response to amyloid-beta
